Sufentanil citrate
Homo sapiens, DSigDB

Evidence: PubChem bioassay activity

Targets (10):
- ABHD5 (abhydrolase domain containing 5, lysophosphatidic acid acyltransferase): IC50 2.555 uM; IC50 2.713 uM
- AR (androgen receptor): Ratio Potency (uM) 57.0625 uM; AR Potency (uM) 68.5199 uM
- HNF4A (hepatocyte nuclear factor 4 alpha)
- NFE2L2 (NFE2 like bZIP transcription factor 2): Ratio Potency (uM) 24.3151 uM; Potency 27.282 uM
- NR1H4 (nuclear receptor subfamily 1 group H member 4)
- OPRD1 (opioid receptor delta 1)
- OPRM1 (opioid receptor mu 1)
- PLIN1 (perilipin 1): IC50 2.092 uM
- PLIN5 (perilipin 5): IC50 2.555 uM; IC50 2.713 uM
- TDP1 (tyrosyl-DNA phosphodiesterase 1): Potency 13.6854 uM; Potency 24.3365 uM
